# ZNF138 (zinc finger protein 138)

Organism: Homo sapiens
Source: ChEA3, GTEx co-expression library
Content: the 300 genes whose expression follows the factor's most closely across GTEx samples

Co-expressed genes (300):
ZNF675, PMS2, TMEM68, ZBTB33, MSH2, SELENOI, UCHL5, DIP2B, MBLAC2, FBXO45, NDFIP2, MAPK6, FBXW7, ZNF681, OLA1, KICS2, GUF1, DUS4L, TEAD2, BTF3L4, SPAST, CENPP, BLOC1S2, ZNF273, POLR3G,
LEO1, PDIK1L, VTA1, ZNF430, PSTK, ZNF721, STAMBP, RLIG1, ORC4, MCUR1, ELOVL4, WDR47, ARL8B, TULP4, FIGNL1, GPD2, INIP, ANKIB1, CLCN3, METTL8, ZC3H15, RHOT1, TCHP, TP63, INTS2,
NUCB1, GLO1, ZNF726, LMBRD2, RHNO1, MGME1, ENOPH1, CCSAP, AP1AR, NKAPD1, ZC3H8, IL20RA, GSK3B, EEF1AKMT2, OTUD6B, EXPH5, KDM2B, CD63, CNOT7, BCL2L10, C2orf69, RFX7, FBXO28, EML2, TSLIG3B,
CLNS1A, RRAS, COL4A2, PLCH2, VANGL2, RAB30, LANCL1, MYADM, PPAT, TLN1, ZNF92, VPS50, GRK5, AGGF1, STING1, URI1, TOMM20, TP73, RNF170, FBXO48, SLC16A14, ZBTB11, CELSR2, SGMS1, SPTSSB,
ZNF260, CD151, ZNF770, L2HGDH, ASF1A, PHF6, RIPOR1, PPP2CA, GTF2A1, CSNK2A1, SMARCAD1, GTPBP10, RNF141, TET3, ABHD17B, SOX21-AS1, RORA, ERMP1, HBS1L, GM2A, GTF2F2, ZNF714, STX18-AS1, TFAP2A, BRI3BP,
AASDHPPT, KANK2, SYDE1, GATA3, TRIOBP, GPHN, BCL11A, KLHL28, HMGCR, ANKRD46, STRN, FGF11, GEMIN2, SKIC3, PKIG, PARG, NAA25, AASDH, DLG1, LCORL, VMA21, NUDT21, ACOT9, DSC3, COX10-DT,
KTN1-AS1, PKN1, PPIL3, MTMR1, C2CD4D, CRKL, PAICS, EDDM13, POU2F3, RAB14, WNT3, LINC00640, BDNF-AS, SCMH1, CPOX, ANP32E, SLC39A13, LINC01254, LIPK, LIMS2, TMEM204, COA1, AGPAT5, ABI1, MAP3K3,
RPL37, GAN, FERMT2, AADACL2, PLEKHG2, EXOSC7, LIN54, ILK, MYL6, IFITM3, QSER1, LRP4-AS1, ZNF680, B4GALT6, DCK, FGFR3, TRUB1, C21orf91, SIKE1, DLK2, EPS15, TMEM254, PITHD1, DTD1, ADGRF4,
ANKRD35, ADGRF2P, DNAJC7, LNPK, BRD10, MAP7, AKT1, TINCR, SOX21, ARAP2, RRM1, RAB18, FOXRED2, TRPV3, SACK1B, AFTPH, ITGA1, TSLIG2, PIK3CB, FAM234B, WDR1, TFAP2C, STX17-AS1, NVL, FBXO27,
KLRF2, UNG, ARHGAP32, VPS36, BARD1, PRPSAP2, ACBD5, RBPMS, GTF3C4, IL20RB, CENPQ, PTTG1IP, CARNMT1, TFCP2, ZNF749, SPATS2, TRAM1L1, TOGARAM1, NIPAL4, TADA1, SLC6A9, NIF3L1, MCM4, TNFSF12, PPP1R12C,
MRPL48, DENR, WNT7B, TECR, ZC2HC1A, BNIPL, SCRN3, GPSM2, RABL3, PAQR4, SRF, DCHS1, ZYX, UBE2E1, CDHR1, COL17A1, EPN2-AS1, CLEC2A, CTSZ, LYRM7, WNT16, SLC25A46, NEMF, TGM5, CCNF,
CAND1, FAN1, CD81, HDHD2, ZNF750, PARVA, AOC3, RANBP6, PAPSS1, ENSA, EFNA3, OXR1, EXOSC5, MREG, RAPGEFL1, ZFP64, WNK1, PSMD10, KAT14, PAK6, JMJD7, NECTIN4, KRT77, COPG2, SLC12A4
